Relations of Homo sapiens H3-3A in MSigDB transcription factor motif sets, through Pathway Commons

H3-3A has its expression controlled by BPTF; ETS2; FOXO1; FOXO4; GATA1; MAX; MECOM; MYC; NFIL3; SRF; SRY; TP53.